dol-P-Man:Man(5)GlcNAc(2)-PP-Dol alpha-1,3-mannosyltransferase activity
Aspergillus nidulans FGSC A4, Gene Ontology annotations

Catalysis of the reaction: an alpha-D-Man-(1->2)-alpha-D-Man-(1->2)-alpha-D-Man-(1->3)-[alpha-D-Man-(1->6)]-beta-D-Man-(1->4)-beta-D-GlcNAc-(1->4)-alpha-D-GlcNAc-diphospho-di-trans,poly-cis-dolichol + a di-trans,poly-cis-dolichyl beta-D-mannosyl phosphate = an alpha-D-Man-(1->2)-alpha-D-Man-(1->2)-alpha-D-Man-(1->3)-[alpha-D-Man-(1->3)-alpha-D-Man-(1->6)]-beta-D-Man-(1->4)-beta-D-GlcNAc-(1->4)-alpha-D-GlcNAc-diphospho-di-trans,poly-cis-dolichol + a di-trans,poly-cis-dolichyl phosphate + H+.

Identifier: GO:0052925
Parent terms: is a alpha-1,3-mannosyltransferase activity; is a GlcNAc(2)-PP-Dol mannosyltransferase activity
Aspect: molecular function
Evidence codes: IBA biological aspect of ancestor; IEA electronic annotation

Genes annotated directly (1):
- alg3 (dolichyl-P-Man:Man(5)GlcNAc(2)-PP-dolichol alpha-1,3-mannosyltransferase): enables, IBA; IEA
